glycogen biosynthesis
Saccharomyces cerevisiae, YeastCyc, ConsensusPathDB

Genes (5):
- GLG2 (glycogenin glucosyltransferase GLG2)
- GLG1 (glycogenin glucosyltransferase GLG1)
- GSY2 (glycogen (starch) synthase GSY2)
- GSY1 (glycogen (starch) synthase GSY1)
- GLC3 (1,4-alpha-glucan branching enzyme)
